Gene set: PMC3470785-NIHMS377161-supplement-3.pdf-377-ZNF580 ZNF580
Species: Homo sapiens
Database: Enrichr library Rummagene transcription factors
Study: PMC3470785
Set type: gene sets mined from supplementary tables of open-access papers
Resource: https://rummagene.com/

Genes (50):
- AKR1B10 (aldo-keto reductase family 1 member B10)
- AKR1B15 (aldo-keto reductase family 1 member B15)
- BPI (bactericidal permeability increasing protein)
- CEP63 (centrosomal protein 63)
- CHST1 (carbohydrate sulfotransferase 1)
- COL18A1 (collagen type XVIII alpha 1 chain)
- CPN1 (carboxypeptidase N subunit 1)
- CTNNAL1 (catenin alpha like 1)
- DEFA5 (defensin alpha 5)
- DYSF (dysferlin)
- EMC2 (ER membrane protein complex subunit 2)
- FAM161B (FAM161 centrosomal protein B)
- FDPS (farnesyl diphosphate synthase)
- FFAR2 (free fatty acid receptor 2)
- FOXD3 (forkhead box D3)
- LIN7C (lin-7 cell polarity scaffold C)
- LPAR5 (lysophosphatidic acid receptor 5)
- MRPL41 (mitochondrial ribosomal protein L41)
- MT1X (metallothionein 1X)
- MT2A (metallothionein 2A)
- MYH11 (myosin heavy chain 11)
- NDST1 (N-deacetylase and N-sulfotransferase 1)
- PCK2 (phosphoenolpyruvate carboxykinase 2, mitochondrial)
- PIM2 (Pim-2 proto-oncogene, serine/threonine kinase)
- PYCARD (PYD and CARD domain containing)
- SAA1 (serum amyloid A1)
- SAA2 (serum amyloid A2)
- SCN3B (sodium voltage-gated channel beta subunit 3)
- SDF2L1 (stromal cell derived factor 2 like 1)
- SEC61B (SEC61 translocon subunit beta)
- SLC9A8 (solute carrier family 9 member A8)
- SPRTN (SprT-like N-terminal domain)
- STX5 (syntaxin 5)
- TARDBP (TAR DNA binding protein)
- TMCC1 (transmembrane and coiled-coil domain family 1)
- TNFRSF12A (TNF receptor superfamily member 12A)
- TRIM43 (tripartite motif containing 43)
- TRIM43B (tripartite motif containing 43B)
- TRIM49 (tripartite motif containing 49)
- TRIM49B (tripartite motif containing 49B)
- TRIM49C (tripartite motif containing 49C)
- TRIM49D1 (tripartite motif containing 49D1)
- TRIM49D2 (tripartite motif containing 49D2)
- TRIM51 (tripartite motif-containing 51)
- TRIM51G (tripartite motif-containing 51G)
- TRIM64 (tripartite motif containing 64)
- TRIM64B (tripartite motif containing 64B)
- TRIM64C (tripartite motif containing 64C)
- TRIM77 (tripartite motif containing 77)
- TUB (TUB bipartite transcription factor)
